# Prdm10 (PR domain containing 10)

Organism: Mus musculus
Source: ChIP-Atlas target genes
Method: ChIP-seq peaks within 1 kb of the transcription start site, averaged over public experiments; at most 1,000 genes are listed

Genes ranked by mean peak score (333):
Cmc2, Cenpn, Uchl1, Taf15, Cnot6, Pip5k1c, Asah1, Galnt10, Ccdc85c, Oga, Eed, Iqch, Aagab, Mia2, Prkci, Psip1, Ephb2, Septin11, Ptcd2, Mrps27, Tacc1, Uchl3, Tada3, Arpc4, Fus,
Smc3, Dot1l, Fbxl14, Atrnl1, Rhbdd3, Ewsr1, Prkdc, Mcm4, Inava, Adgrv1, Them6, Lrpprc, Dut, Rpl19, Ss18, Akt2, Sash1, Flcn, Noct, Tcp11l2, Akirin1, Gipc1, Uqcrh, Lrrc41, Bcl6,
Tcp11, Por, Git2, Ankrd13a, Cenpe, Mlst8, Map7d1, Rnasek, Aldh4a1, Slbp, BC005537, Cdt1, Rita1, Ddx54, Pik3r3, Calm3, Hdac2, Ndufb1, Cpsf2, Dedd2, Phrf1, Tigd5, Eef1d, Abhd16a, Dnmt1,
Oxr1, Raly, Atg12, Ap3s1, Cdiptos, Cdipt, Atg101, Vezf1, Ppm1l, Get3, Pfdn4, Hap1, Polr1g, Mtmr14, Gpr108, Dgat2, Tst, Mpst, Cln8, Sod2, Nr6a1, Nphp4, Kcnab2, Ube2b, Bzw1,
Wasl, Per2, Wasf1, Myl12b, Cdc40, Tspan4, Polr2l, Fam53c, Kctd2, Atp5pd, Myl12a, Eif3b, Madd, Frat1, Frat2, Zfp219, Rpl22, Nmral1, Cd164, Ptdss1, Mterf3, Tmem260, Uros, Bccip, Cspp1,
Cops5, Hyal2, Fbxo33, Dlst, Selenow, Nol8, Cenpp, Bzw2, Ankmy2, Mblac1, Ptcd3, Polr1a, Nectin3, Polg, Fam227a, Cby1, Syn1, Pafah1b3, Hdac1, Robo1, Mat2a, Ss18l1, Psma7, Srek1ip1, Cwc27,
Ptov1, Rbbp6, Ttll7, Atp6v0c, Prdm10, Shisa7, Fam20b, Ndst2, Tbc1d17, Akt1s1, Dohh, Mgrn1, Pknox1, Prdx2, Utp18, Mbtd1, Stmn2, Srxn1, Hexim1, Gnas, Rusc2, Pkia, Lsg1, Paxip1, Ube2a,
Cct5, Atpsckmt, Fos, Gnb2, Celsr3, Ssrp1, Diaph1, Tpbg, Gng3, Bscl2, Fchsd2, Sigmar1, Arl2, Tmem198b, Dnajc14, Cul2, Smarcal1, Wrap53, Trp53, Polr2a, Uba1, Rab28, Mrps11, Mrpl46, Scamp1,
Ltbp4, Trim13, Pip4k2b, Prpf40a, Arl6ip6, Meis1, Timm17b, Pqbp1, Zfand3, Rpn2, Mroh8, Frmd6, Oasl1, Rmnd5a, Atg16l2, Celf4, Magel2, Fanci, Rab33a, Slc35e2, Aff1, Prkag2, Dcaf11, Cdca7l, Plxna3,
Pmvk, Maneal, Atp2b2, Uqcrq, Gripap1, Wasf2, Syt14, Cpsf4l, Phka2, Dpp9, Zfp516, Ift27, Lsr, Fam187b, Brat1, Cecr2, Bhlhe41, Dap3, Syvn1, Mocs3, Dpm1, Pygo2, Chmp3, Usp15, Pnn,
Fosl2, Tmem198, Chpf, Ypel4, Atp8a1, Supt4a, Cfap77, Tjp2, Timeless, Pdik1l, Cfap221, Fam43a, Zfp27, Ppt2, Dbp, D16Ertd472e, Luc7l2, Steep1, Mlec, Atf7, Yrdc, 1110065P20Rik, Rtkn2, Asmt, Spmip8,
Selenoh, B3gat1, Fkbp3, Ibtk, Gpr20, Ccnb3, Zfp580, Ppfia3, Zfp335, Ptprf, Ablim1, Spata17, Gpatch2, Cdk16, Pex39, Lancl2, Gpr173, Kcnt1, Kdm3a, Nqo1, Fosl1, Ift140, Cramp1, Rev3l, Selenop,
Zdhhc5, Smc1a, Ribc1, Nup50, Cadm3, Arhgap11a, Pnpla6, Apc2, Krcc1, Elk1, Usp9x, Gins2, Siah1b, Zfp513, Lamp1, Faim2, Eif4a1, Bbs9, Zfp300, Gabarapl1, Cep63, Anapc13, Celf1, Hnrnpul1, Sri,
Bcl9, Twf2, Agpat4, Atp6v0b, Rfx5, Phldb2, Raver1, Mbnl3
